Organism: Rattus norvegicus
Source: Gene Ontology annotations
Aspect: biological process
Evidence codes: IEA electronic annotation

Genes annotated directly (2):
- Atp2a1 (ATPase sarcoplasmic/endoplasmic reticulum Ca2+ transporting 1): involved in, IEA
- Unc93a (unc-93 homolog A): involved in, IEA

Further genes annotated to more specific terms (91):
Gltp, Slc28a3, Abcc4, Trpv4, LOC120101644, Slc35a1, Gjb1, Slc25a31, Slc25a17, Slc25a4, Slc35d4, Slc50a1, Slc29a4, Scarb1, Slc5a2, Mfsd2a, Cln3, Abcc3, Slc5a1, Slc28a1, Slc35c1, Calhm1, Abcc2, P2rx7, Plekha8,
Vldlr, Slc19a1, Guk1, Gja1, Calhm2, Slc25a41, Slc15a3, Slc35b2, Slc35d2, Slc25a25, Slc35a2, Slc35b1, Abcb1a, Slc25a42, LOC120101643, Slc17a9, Slc35c2, Abcg2, Slc37a4, Slc29a2, Lrrc8e, Slc35b4, Slc35a3, Calhm6, Slc25a54,
Ankh, Slc25a26, Lrrc8c, Slc25a23, Slc28a2, Pltp, Lrrc8b, Arf1, G6pc1, Psap, Lrrc8a, Slc35d3, Slc37a1, Slc25a5l1, Slc35a5, Shoc2, Slc29a3, Panx1, Slc29a1, Adcy10, Lbp, Ralbp1, Cd47, Pla2g10, Slc37a2,
Slc25a5, Abcg1, Slc35g3, Slc35d1, Spns1, Rft1, Slc35b3, Abcc5, Slc15a2, Slc15a4, Abcc6, Calhm3, Slc35a4, Slc25a24, Slc46a2, G6pc3

GO term: carbohydrate derivative transport
The directed movement of a carbohydrate derivative into, out of or within a cell, or between cells, by means of some agent such as a transporter or pore.
Identifier: GO:1901264
Parent terms: is a transport
Child terms with annotated genes: hexose phosphate transport (5); nucleotide-sugar transmembrane transport (14); peptidoglycan transport (3); nucleoside transport (11); purine ribonucleotide transport (37); lipopolysaccharide transport (2); glycoprotein transport (3); glycolipid transport (7); lysophospholipid transport (3); glycoside transport (7)
